Organism: Homo sapiens
Source: miEAA, GO Annotations indirect mature

microRNAs (242):
hsa-let-7c-5p, hsa-let-7f-5p, hsa-miR-1-3p, hsa-miR-1-5p, hsa-miR-106a-5p, hsa-miR-106b-5p, hsa-miR-10a-3p, hsa-miR-10a-5p, hsa-miR-1197, hsa-miR-124-3p, hsa-miR-1277-5p, hsa-miR-128-3p, hsa-miR-129-5p, hsa-miR-1296-5p, hsa-miR-1304-3p, hsa-miR-130a-3p, hsa-miR-130b-3p, hsa-miR-137-3p, hsa-miR-138-5p, hsa-miR-141-5p, hsa-miR-142-5p, hsa-miR-1468-3p, hsa-miR-149-5p, hsa-miR-155-5p, hsa-miR-16-5p,
hsa-miR-17-5p, hsa-miR-181a-5p, hsa-miR-181b-5p, hsa-miR-181c-5p, hsa-miR-181d-5p, hsa-miR-186-5p, hsa-miR-18a-3p, hsa-miR-190a-3p, hsa-miR-1914-5p, hsa-miR-192-5p, hsa-miR-194-3p, hsa-miR-19a-3p, hsa-miR-19b-3p, hsa-miR-204-3p, hsa-miR-204-5p, hsa-miR-20a-5p, hsa-miR-20b-5p, hsa-miR-21-5p, hsa-miR-211-5p, hsa-miR-2113, hsa-miR-2116-5p, hsa-miR-215-5p, hsa-miR-219b-3p, hsa-miR-22-5p, hsa-miR-222-3p,
hsa-miR-223-3p, hsa-miR-224-3p, hsa-miR-2467-3p, hsa-miR-301a-3p, hsa-miR-301b-3p, hsa-miR-302a-3p, hsa-miR-302b-3p, hsa-miR-302b-5p, hsa-miR-302c-3p, hsa-miR-302d-3p, hsa-miR-302d-5p, hsa-miR-302e, hsa-miR-302f, hsa-miR-30a-5p, hsa-miR-30b-5p, hsa-miR-3117-3p, hsa-miR-3119, hsa-miR-3123, hsa-miR-3125, hsa-miR-3136-5p, hsa-miR-3159, hsa-miR-329-3p, hsa-miR-331-5p, hsa-miR-338-5p, hsa-miR-33a-5p,
hsa-miR-33b-5p, hsa-miR-340-5p, hsa-miR-342-3p, hsa-miR-34a-5p, hsa-miR-3609, hsa-miR-3614-5p, hsa-miR-362-3p, hsa-miR-3666, hsa-miR-3667-3p, hsa-miR-3675-3p, hsa-miR-3678-3p, hsa-miR-372-3p, hsa-miR-373-3p, hsa-miR-374a-5p, hsa-miR-374c-5p, hsa-miR-377-3p, hsa-miR-377-5p, hsa-miR-3914, hsa-miR-3916, hsa-miR-3919, hsa-miR-3941, hsa-miR-425-5p, hsa-miR-4257, hsa-miR-4262, hsa-miR-4282,
hsa-miR-4287, hsa-miR-4295, hsa-miR-4307, hsa-miR-4317, hsa-miR-4439, hsa-miR-4455, hsa-miR-4469, hsa-miR-4473, hsa-miR-4476, hsa-miR-4477b, hsa-miR-4513, hsa-miR-451a, hsa-miR-452-3p, hsa-miR-4533, hsa-miR-4536-3p, hsa-miR-454-3p, hsa-miR-455-3p, hsa-miR-4639-3p, hsa-miR-4646-5p, hsa-miR-4659a-3p, hsa-miR-4659a-5p, hsa-miR-4659b-3p, hsa-miR-4659b-5p, hsa-miR-4671-3p, hsa-miR-4675,
hsa-miR-4676-5p, hsa-miR-4677-5p, hsa-miR-4678, hsa-miR-4679, hsa-miR-4684-5p, hsa-miR-4685-3p, hsa-miR-4694-3p, hsa-miR-4716-5p, hsa-miR-4729, hsa-miR-4747-5p, hsa-miR-4776-3p, hsa-miR-4789-3p, hsa-miR-4789-5p, hsa-miR-4796-3p, hsa-miR-483-3p, hsa-miR-484, hsa-miR-490-3p, hsa-miR-497-3p, hsa-miR-499a-3p, hsa-miR-499b-3p, hsa-miR-5007-3p, hsa-miR-5008-5p, hsa-miR-5010-3p, hsa-miR-5011-5p, hsa-miR-512-3p,
hsa-miR-517a-3p, hsa-miR-517b-3p, hsa-miR-517c-3p, hsa-miR-5186, hsa-miR-5193, hsa-miR-5195-5p, hsa-miR-5196-5p, hsa-miR-519a-3p, hsa-miR-519b-3p, hsa-miR-519c-3p, hsa-miR-519d-3p, hsa-miR-520a-3p, hsa-miR-520b-3p, hsa-miR-520c-3p, hsa-miR-520d-3p, hsa-miR-520e-3p, hsa-miR-520f-3p, hsa-miR-522-3p, hsa-miR-526b-3p, hsa-miR-541-5p, hsa-miR-548ah-5p, hsa-miR-548aj-5p, hsa-miR-548ao-5p, hsa-miR-548at-5p, hsa-miR-548aw,
hsa-miR-548ax, hsa-miR-548c-3p, hsa-miR-548f-5p, hsa-miR-548g-5p, hsa-miR-548x-5p, hsa-miR-551b-5p, hsa-miR-552-5p, hsa-miR-555, hsa-miR-5579-5p, hsa-miR-5580-3p, hsa-miR-5585-5p, hsa-miR-5590-3p, hsa-miR-5590-5p, hsa-miR-567, hsa-miR-575, hsa-miR-582-5p, hsa-miR-583, hsa-miR-587, hsa-miR-589-3p, hsa-miR-603, hsa-miR-6086, hsa-miR-6089, hsa-miR-615-3p, hsa-miR-616-3p, hsa-miR-642a-3p,
hsa-miR-642b-3p, hsa-miR-6499-3p, hsa-miR-6500-3p, hsa-miR-6509-5p, hsa-miR-6516-5p, hsa-miR-653-3p, hsa-miR-655-3p, hsa-miR-660-3p, hsa-miR-6715a-3p, hsa-miR-6734-3p, hsa-miR-6771-3p, hsa-miR-6777-3p, hsa-miR-6781-5p, hsa-miR-6817-3p, hsa-miR-6828-5p, hsa-miR-6832-3p, hsa-miR-6844, hsa-miR-6845-3p, hsa-miR-6855-3p, hsa-miR-6857-3p, hsa-miR-6859-5p, hsa-miR-6867-3p, hsa-miR-6868-3p, hsa-miR-6873-3p, hsa-miR-6876-5p,
hsa-miR-6877-5p, hsa-miR-6888-5p, hsa-miR-7110-3p, hsa-miR-7112-5p, hsa-miR-7113-3p, hsa-miR-758-3p, hsa-miR-759, hsa-miR-7851-3p, hsa-miR-8064, hsa-miR-8070, hsa-miR-8485, hsa-miR-877-3p, hsa-miR-92a-3p, hsa-miR-92b-3p, hsa-miR-93-5p, hsa-miR-942-5p, hsa-miR-943

microRNA set: positive regulation of dendritic spine morphogenesis (GO:0061003)
